Gene list: pla2g5
Species: Homo sapiens
Database: Harmonizome dataset GeneRIF Biological Term Annotations
Description: phospholipase A2, group V. This gene is a member of the secretory phospholipase A2 family. It is located in a tightly-linked cluster of secretory phospholipase A2 genes on chromosome 1. The encoded enzyme catalyzes the hydrolysis of membrane phospholipids to generate lysophospholipids and free fatty acids including arachidonic acid. It preferentially hydrolyzes linoleoyl-containing phosphatidylcholine substrates. Secretion of this enzyme is thought to induce inflammatory responses in neighboring cells. Alternatively spliced transcript variants have been found, but their full-length nature has not been determined. [provided by RefSeq, Jul 2008] (NCBI Entrez Gene Database, 5322)
Set type: biological term
Association: gene-biological term associations from literature-supported statements describing functions of genes
Measurement: association by literature curation

Genes (3):
PLA2G3, PLA2G4A, PLA2G5
